# Antivirals for treatment of HIV infections, combinations

Organism: Homo sapiens
Source: DGIdb

Targets (9):
- APOE (apolipoprotein E): PharmGKB
- ABCB1 (ATP binding cassette subfamily B member 1): PharmGKB
- APOC3 (apolipoprotein C3): PharmGKB
- CYP2B6 (cytochrome P450 family 2 subfamily B member 6): PharmGKB
- SIK3 (SIK family kinase 3): PharmGKB
- TOMM40 (translocase of outer mitochondrial membrane 40): PharmGKB
- APOA5 (apolipoprotein A5): PharmGKB
- APOC1 (apolipoprotein C1): PharmGKB
- NAT2 (N-acetyltransferase 2): PharmGKB
